Organism: Homo sapiens
Source: Probes & Drugs

Targets (6):
- HTT (huntingtin): biochemical pActivity 4.45
- MAPT (microtubule associated protein tau): biochemical pActivity 4.75
- NPSR1 (neuropeptide S receptor 1): biochemical pActivity 4.9
- RORC (RAR related orphan receptor C): biochemical pActivity 5.48
- SMN1 (survival of motor neuron 1, telomeric): biochemical pActivity 4.6
- TIMM10 (translocase of inner mitochondrial membrane 10): biochemical pActivity 4.42

Compound: PD232637
